Gene set: wide pore channel activity
Species: Homo sapiens
Database: Harmonizome dataset GO Molecular Function Annotations 2023
Description: Enables the transport of a solute across a membrane via a large pore, un-gated channel. Examples include gap junctions, which transport substances from one cell to another; and porins which transport substances in and out of bacteria, mitochondria and chloroplasts. (Gene Ontology, GO_0022829)
Link: http://amigo.geneontology.org/amigo/term/GO:0022829
Set type: molecular function
Association: gene-molecular function associations from curated gene annotations
Measurement: association by literature curation

Genes (26):
- BAK1 (BCL2 antagonist/killer 1)
- GJA1 (gap junction protein alpha 1)
- GJA3 (gap junction protein alpha 3)
- GJA4 (gap junction protein alpha 4)
- GJA5 (gap junction protein alpha 5)
- GJA8 (gap junction protein alpha 8)
- GJA9 (gap junction protein alpha 9)
- GJB1 (gap junction protein beta 1)
- GJB2 (gap junction protein beta 2)
- GJB3 (gap junction protein beta 3)
- GJB4 (gap junction protein beta 4)
- GJB5 (gap junction protein beta 5)
- GJB6 (gap junction protein beta 6)
- GJB7 (gap junction protein beta 7)
- GJC1 (gap junction protein gamma 1)
- GJC2 (gap junction protein gamma 2)
- GJC3 (gap junction protein gamma 3)
- GJD2 (gap junction protein delta 2)
- GJD4 (gap junction protein delta 4)
- GSDMA (gasdermin A)
- GSDMD (gasdermin D)
- GSDME (gasdermin E)
- PANX1 (pannexin 1)
- PANX2 (pannexin 2)
- PANX3 (pannexin 3)
- PRF1 (perforin 1)
